Organism: Macaca mulatta
Source: Gene Ontology annotations
Aspect: molecular function
Evidence codes: IEA electronic annotation

Genes annotated directly (2):
- F7BNB2: enables, IEA
- IMPA1 (inositol monophosphatase 1): enables, IEA

GO term: fructose-1-phosphatase activity
Catalysis of the reaction: beta-D-fructose 1-phosphate + H2O = D-fructose + phosphate.
Identifier: GO:0103026
Parent terms: is a phosphatase activity
